Organism: Homo sapiens
Source: Harmonizome dataset Tabula Sapiens Gene-Cell Associations
Set type: cell type
Association: gene-cell type associations by differential expression of gene across cell types
Measurement: gene expression by RNA-seq

Genes (100):
- PRPS2 (phosphoribosyl pyrophosphate synthetase 2)
- TPM1 (tropomyosin 1)
- HACD1 (3-hydroxyacyl-CoA dehydratase 1)
- NEFH (neurofilament heavy chain)
- LAMP3 (lysosome associated membrane protein 3)
- ASB2 (ankyrin repeat and SOCS box containing 2)
- CSTB (cystatin B)
- SLC8A1 (solute carrier family 8 member A1)
- ACP5 (acid phosphatase 5, tartrate resistant)
- APOC1 (apolipoprotein C1)
- CCL17 (C-C motif chemokine ligand 17)
- AKR1B1 (aldo-keto reductase family 1 member B)
- NAV1 (neuron navigator 1)
- CCL18 (C-C motif chemokine ligand 18)
- EMC10 (ER membrane protein complex subunit 10)
- CSTA (cystatin A)
- LPCAT1 (lysophosphatidylcholine acyltransferase 1)
- LRRK2 (leucine rich repeat kinase 2)
- S100P (S100 calcium binding protein P)
- CRYL1 (crystallin lambda 1)
- C1QB (complement C1q B chain)
- PPP1R12B (protein phosphatase 1 regulatory subunit 12B)
- MARCO (macrophage receptor with collagenous structure)
- FDX1 (ferredoxin 1)
- AK5 (adenylate kinase 5)
- SERPINE1 (serpin family E member 1)
- FABP3 (fatty acid binding protein 3)
- CHIT1 (chitinase 1)
- MDH1 (malate dehydrogenase 1)
- FCN1 (ficolin 1)
- PAX8 (paired box 8)
- RAMP1 (receptor activity modifying protein 1)
- FTL (ferritin light chain)
- C5 (complement C5)
- LYPD3 (LY6/PLAUR domain containing 3)
- TREM1 (triggering receptor expressed on myeloid cells 1)
- PDLIM5 (PDZ and LIM domain 5)
- LAD1 (ladinin 1)
- TNFAIP6 (TNF alpha induced protein 6)
- SHMT1 (serine hydroxymethyltransferase 1)
- HILPDA (hypoxia inducible lipid droplet associated)
- TMEM88 (transmembrane protein 88)
- BDH2 (3-hydroxybutyrate dehydrogenase 2)
- KBTBD11 (kelch repeat and BTB domain containing 11)
- CXCL1 (C-X-C motif chemokine ligand 1)
- GDF15 (growth differentiation factor 15)
- S100A9 (S100 calcium binding protein A9)
- FASN (fatty acid synthase)
- C1QA (complement C1q A chain)
- MT1G (metallothionein 1G)
- APOE (apolipoprotein E)
- SIPA1L2 (signal induced proliferation associated 1 like 2)
- HTRA4 (HtrA serine peptidase 4)
- SUCLG1 (succinate-CoA ligase GDP/ADP-forming subunit alpha)
- SLC16A1 (solute carrier family 16 member 1)
- MFSD2A (MFSD2 lysolipid transporter A, lysophospholipid)
- CHI3L1 (chitinase 3 like 1)
- TPMT (thiopurine S-methyltransferase)
- LACTB2 (lactamase beta 2)
- S100A8 (S100 calcium binding protein A8)
- QDPR (quinoid dihydropteridine reductase)
- FABP4 (fatty acid binding protein 4)
- SPIC (Spi-C transcription factor)
- SERPINA1 (serpin family A member 1)
- SVIL (supervillin)
- IFI6 (interferon alpha inducible protein 6)
- RHOBTB1 (Rho related BTB domain containing 1)
- BNIP3 (BCL2 interacting protein 3)
- OMG (oligodendrocyte myelin glycoprotein)
- PEPD (peptidase D)
- SCD (stearoyl-CoA desaturase)
- CD5L (CD5 molecule like)
- ELP5 (elongator acetyltransferase complex subunit 5)
- TTC38 (tetratricopeptide repeat domain 38)
- XRCC4 (X-ray repair cross complementing 4)
- DUSP4 (dual specificity phosphatase 4)
- CHCHD10 (coiled-coil-helix-coiled-coil-helix domain containing 10)
- ANXA4 (annexin A4)
- ATP2A2 (ATPase sarcoplasmic/endoplasmic reticulum Ca2+ transporting 2)
- PPP1R14A (protein phosphatase 1 regulatory inhibitor subunit 14A)
- CTSH (cathepsin H)
- PLCL1 (phospholipase C like 1 (inactive))
- CISD1 (CDGSH iron sulfur domain 1)
- MS4A4A (membrane spanning 4-domains A4A)
- FCGR3B (Fc gamma receptor IIIb)
- LYVE1 (lymphatic vessel endothelial hyaluronan receptor 1)
- FAHD1 (FAH domain containing oxaloacetate decarboxylase 1)
- CTSD (cathepsin D)
- PDLIM7 (PDZ and LIM domain 7)
- F13A1 (coagulation factor XIII A chain)
- ANKRD36C (ankyrin repeat domain 36C)
- REPS2 (RALBP1 associated Eps domain containing 2)
- ACO1 (aconitase 1)
- MSRA (methionine sulfoxide reductase A)
- BPHL (biphenyl hydrolase like)
- GPX3 (glutathione peroxidase 3)
- TAGLN (transgelin)
- PDHA1 (pyruvate dehydrogenase E1 subunit alpha 1)
- MBIP (MAP3K12 binding inhibitory protein 1)
- HIGD1A (HIG1 hypoxia inducible domain family member 1A)

Gene set: Lymph_Node-non-classical monocyte
non-classical monocyte from lymph node associated with CL_0000875 (Tabula Sapiens)
